Organism: Arabidopsis thaliana
Source: Gene Ontology annotations
Aspect: biological process
Evidence codes: IMP mutant phenotype

Genes annotated directly (1):
- ATHM3 (Thioredoxin superfamily protein): involved in, IMP PMID:19218459

Further genes annotated to more specific terms (103):
AAT1, ABCB1, ABCB13, ABCB19, AIRP1, AIRP2, AT1G12490, AT1G18470, AT1G19550, AT1G23140, AT1G48590, AT1G54200, AT1G63100, AT1G66360, AT1G67160, AT1G67800, AT1G67890, AT1G69160, AT1G70790, AT1G70810, AT1G73580, AT2G01540, AT2G15300, AT2G25570, AT3G03730,
AT3G13980, AT3G17410, AT3G19100, AT3G42800, AT3G59390, AT4G12810, AT4G12820, AT4G34220, AT5G12050, AT5G18610, AT5G36270, AT5G37740, AT5G43410, AT5G47710, AT5G49470, ATARCA, BGLU18, BSU1, C2, CBP60G, CDG1, CDL1, CDPK2, CIP1, CML38,
CPK4, DHAR1, DHAR2, EHB1, EIN2, ESE1, EXO70B1, FUS3, GAI, GCR1, GHR1, GP ALPHA 1, HAI2, HDA15, HPY2, KIN10, LYK3, MAPKKK18, MGP, MYB101, MYB33, MYB73, MYB77, MYB96, MYBR1,
NAC062, NAC096, NUDT6, OST1, PAD4, PKT3, PLDALPHA1, PLDDELTA, PTAC12, RACK1B_AT, RACK1C_AT, RBP-DR1, RCAR3, RCN1, RGLG1, RHA2A, RHA2B, RIC3, SDIR1, SEH1H, SLY1, SSP, TAP46, TOR, TTL1,
TTL2, WRKY70, YAK1

GO term: positive regulation of cell communication
Any process that increases the frequency, rate or extent of cell communication. Cell communication is the process that mediates interactions between a cell and its surroundings. Encompasses interactions such as signaling or attachment between one cell and another cell, between a cell and an extracellular matrix, or between a cell and any other aspect of its environment.
Identifier: GO:0010647
Parent terms: is a regulation of cell communication; is a positive regulation of cellular process
Regulates: positively regulates cell communication
Child terms with annotated genes: positive regulation of signal transduction (103)
